Organism: Mus musculus
Source: singleCellBase
Tissue: Spleen

Markers, PMID 32086381 (2):
- Ly6g (lymphocyte antigen 6 family member G)
- Cxcr2 (C-X-C motif chemokine receptor 2)

Markers, PMID 32094169 (1):
- Itgax (integrin alpha X)

Cell type: Neutrophils, Spleen
Papers: Defining the emergence of myeloid-derived suppressor cells in breast cancer using single-cell transcriptomics | Interferon lambda promotes immune dysregulation and tissue inflammation in TLR7-induced lupus
